# GO0007042 lysosomal lumen acidification

Organism: Mus musculus
Source: miEAA, miRWalk GO mature

microRNAs (1):
mmu-miR-301b-3p
